nervous system
Homo sapiens, Harmonizome dataset TISSUES Experimental Tissue Protein Expression Evidence Scores

The nervous system is essentially a biological information highway, and is responsible for controlling all the biological processes and movement in the body, and can also receive information and interpret it via electrical signals which are used in this nervous system. It consists of the Central Nervous System (CNS), essentially the processing area and the Peripheral Nervous System which detects and sends electrical impulses that are used in the nervous system. (BRENDA Tissue and Enzyme Source Ontology, BTO_0001484)

Set type: tissue
Association: protein-tissue associations by integrating evidence from experimental studies
Measurement: association by data aggregation

Genes (1639):
DDI1, TUBA1B, EEF1A1, NRIP1, MBP, SPTBN4, ACTB, UBC, AFG3L2, ANK2, ANK3, PLP1, GPI, HAUS8, MACF1, NHERF4, USF2, DYNC1H1, NCF1, HSPA8, APLP2, SPTAN1, CRTAP, ABAT, CFI,
AAAS, ABCE1, VMP1, TIMM44, ERGIC3, CALM2, CALM3, CALM1, DLGAP1, DLGAP4, LPAR1, CAMKK2, CHMP3, CHMP5, JPT1, ENTPD6, MPDU1, LPCAT3, TAGLN, PDK2, PDK4, SEC61A1, DDIT4, GOLGA8A, ATP5F1C,
NPC1, RAB3GAP1, DAG1, SGSM3, BTG1, SRD5A1, GGA1, GGA3, PSMB7, PSMB6, PSMB5, PSMB4, PSMB2, PSMB1, LMBR1L, VPS13D, BEX4, BEX2, BEX1, TMEM165, EVI2A, SNAP91, SELENOF, PHAX, SLC17A7,
DENND2B, ST7, ZNF300, PPP3CB, RPL12, MTCH2, MTCH1, SYT1, SYT4, SCHIP1, SYP, SMPD4, TTC28, ENO1, ANKFY1, MCL1, SORBS1, SORBS2, ODC1, FKBP10, BCLAF1, PLA2G6, GHITM, FKBP1A, NKAIN2,
MAP1A, MAP1B, MAP1S, RPL18A, CEND1, EPB41L1, EPB41L3, EPB41L2, ACSS2, ACSS1, KIDINS220, GSDME, PCNP, ILF3, ILF2, LOC283788, PPT1, SAFB, ZCCHC24, CNR1, ANKS1B, ADAM15, HAGH, G3BP1, OPALIN,
NDEL1, PCSK2, PCSK7, PLTP, CNRIP1, CDC37, DYNC1I1, DYNC1I2, ADSS2, JPT2, GABBR1, NLGN3, CDC42EP4, ABI2, ABI1, AHRR, ADCY1, ADCY2, NUCKS1, XRCC5, XRCC6, ELAC2, OPTN, FTL, CYFIP1,
CYFIP2, BCL6, SERPINB6, EXD2, ELP3, ELP2, SPRYD3, KLHDC3, SPATA13, CPLX2, CSTPP1, HLA-B, HLA-A, DAGLB, MMS19, ZNF410, RASA4, RASA3, ACTN1, BEX3, EZR, ABLIM1, RAB6A, RAB6B, GDI2,
GDI1, SPART, SERF2, NAT9, ADGRL1, FAIM2, TMEM254, SIPA1L1, TSPAN13, PDXK, WIF1, RTN1, SLA, MEAF6, AZIN1, ZNF655, DYNLT2B, RAPGEF5, LGMN, ADIPOR2, ADIPOR1, MARK3, TPD52L2, WDR13, USP9X,
NPTXR, PLOD3, KCTD10, SLC25A36, SLC25A39, TUBA1C, TUBA1A, POMT1, STOM, NPLOC4, NSD2, ALDH3A2, ANAPC5, PSMD11, PSMD10, PSMD13, RTF2, EXOSC10, MOBP, MOB4, EEF1A2, CALR, CALU, DENND10, LSAMP,
TRIM9, PFN2, TRIM3, TRIM2, PPA1, NUP62, SSX2IP, NFYC, CCNI2, CYTH1, DPH3, PAM, DCN, THRA, DCX, FLRT2, TLE5, PPP6C, MOG, INTS11, PDHA1, RFPL4A, LYPD1, CALCOCO1, CALCOCO2,
RGS4, RGS5, RGS1, MRPS6, CD24, LSM4, CKMT1B, GTF2H1, COX7A2L, SMARCC2, LHX2, SLC38A1, SLC38A2, YBX1, STIP1, VSNL1, CDIPT, NCOA4, CDIP1, CBLL1, IDI1, UBA52, HNRNPAB, HNRNPA3, HNRNPA1,
MINDY3, HSPD1, CIAO3, WWP2, TPI1, CTSA, CTSB, CTSD, AFF3, TMEM94, PDP1, UBA2, UBA3, UBA1, PWP2, PWP1, GLUL, GNS, SCD5, ANO10, POGZ, PRUNE2, NRCAM, IP6K2, IP6K1,
ACOT13, NACA, WDR91, USP10, USP11, USP14, CRKL, UBAC2, SUPT5H, SLC35E2B, FXR1, RHBDD2, KLC4, CHCHD2, RPL7A, ZNF512, TSPYL4, SI, GSTA4, DYNLT3, STRAP, UBL4A, SIGLEC14, CNBP, AGAP3,
BASP1, SLC23A2, YWHAQ, YWHAH, YWHAB, YWHAG, YWHAE, MORN4, PLD3, DOCK9, GRIA4, ACSBG1, RPSA2, RUSC1, PPIF, PPIA, FGF1, NAA50, TPPP3, KBTBD4, RBM22, RBM23, EPHA4, ARL3, RRM2,
RRM1, TSR1, TF, SRSF11, SRSF10, GFM1, SLC4A2, DCTN2, DCTN1, DCTN4, DCTN5, MXRA8, IGSF8, TRAK2, ITGB1, RAN, EXT2, TCTA, RNASEH2C, HNRNPR, C1QBP, ABCB9, ABCB8, SNRNP200, KCNV1,
HERC1, HERC2, SLCO2B1, ANTXR1, MAP2, MAP6, MAP7, MAP4, SERPINI1, YY1AP1, TOM1L2, MAPT, HLA-DQA1, MYCBP2, HK1, PDHX, PDHB, SVOP, CHRNA2, AARS1, PEF1, SIRPA, RRN3P2, TUG1, UBTF,
SPRED2, RELN, RELA, HDGF, COPS8, COPS2, COPS5, FDFT1, IGF2, FAM168B, TEX10, SLCO1A2, ENO2, DYNLL1, GPS1, GLO1, CARHSP1, TTC19, ZEB1, TP53I11, WBP2, WBP1, MORF4, KDSR, RNF123,
DDX24, HSPBP1, RMDN3, CALB1, BAP1, ZCCHC12, PCBP4, MTUS1, ADARB2, MAPK1IP1L, DST, DSE, HOPX, CAPZA2, TRPC4AP, RPL37A, NFATC4, AP2B1, SNW1, CDK20, NRIP3, OCIAD1, SH3GLB1, SH3GLB2, CHERP,
CHI3L1, FOS, SEC14L2, SEC14L1, KRT6C, KRT6A, COMT, EFHD1, LTA4H, AKR1B1, SOD2, SOD1, RANGAP1, ISLR, PKIA, MAPK3, MAPK1, MAPK6, SERPINA3, FOXRED2, FOXRED1, SYNPO, ANP32A, LRRN3, CCDC184,
GARNL3, SHISA4, DDHD2, DAB2, RAB5A, RAB5C, RAB5B, CSRNP3, BUB3, NASP, OGT, TMEM130, SLC35H1, AUP1, LIMCH1, CLDND1, RIC8A, VARS2, RPS24, RPS25, RPS23, RPS20, RPS28, RPS29, CHMP1A,
PREB, TMBIM6, TMBIM1, GLG1, KIF3C, KIF3A, TMEFF2, EMP1, TMSB4X, UBE2G2, APBB1, APBB2, APBB3, WDR7, WDR6, WDR1, MAGEE1, NREP, ATP6V1E1, PRMT2, HSD17B4, PEBP1, TNFRSF21, SLC29A4, SLC29A1,
MRAS, RFC5, CBX5, CBX3, ERCC3, MRPS14, PFKP, PFKM, PFKL, SSR1, SSR2, SSR3, FASTK, PGK1, BECN1, OXA1L, DPM1, CHURC1, TBC1D9B, CDH11, CDH13, CKAP5, PRAF2, PCMT1, SLAIN1,
OS9, TMEM50A, TMED5, TMED4, TMED2, ARPP19, HNRNPU, HNRNPK, FASN, HNRNPC, HNRNPD, HNRNPF, CD59, SRP54, HIPK2, CTBP1, GTF3C5, CD99L2, GARS1, SC5D, NAXD, NIPAL3, CHID1, EWSR1, ARL2BP,
SH3BGRL, SERINC1, SERINC3, PINK1, CAMTA1, CIPC, OTUB1, DCAF7, DCAF6, DCAF8, POLR3E, POLR3H, SCRN1, SLC6A15, HMGCS1, OAZ2, OAZ1, EEF1G, EEF1D, RPL8, RPL9, RPL6, RPL4, RPL5, RPL3,
FEN1, LUC7L, SCD, ACO2, TMEM69, ITM2C, ITM2A, UGT8, RPL7, BRWD1, PDXDC1, MIEF1, SLC4A1AP, CAMK2G, CAMK2A, CAMK2B, ZSCAN18, WDR41, WDR45, WDR46, WDR47, WDR48, MKRN1, MKRN2, RIMS3,
MCAM, TAGLN3, ITM2B, KLF6, RARS1, PHGDH, PTGES3, PTGES2, CCAR1, CCAR2, RMP64, MTREX, NOP14, AMOTL2, VPS52, DNAJC11, EPRS1, DNAJC18, TPGS2, KIAA0319L, METRN, ECH1, HARS1, SALL2, ZMIZ2,
ZMIZ1, NOP53, HBP1, DHX15, DGCR2, DCLK1, UBE3A, MTFR1, CNKSR2, QDPR, TBC1D17, TBC1D14, HSPA1B, HSPA1A, ELP1, HSPA13, HSPA14, MXI1, PDE2A, ASTN1, AP3M1, LAPTM4A, LAPTM4B, ESYT1, GPBP1,
MAT2A, MAT2B, DLL3, AQP4, ETNPPL, GUCY1B1, LZTR1, ADORA1, POM121, RACK1, FHL1, FTH1, SPOP, TP53BP2, DARS1, PHYHIP, GRK5, KLHL7, KLHL9, TCTN3, BSCL2, SYNE1, SYNE2, KIF21B, UBQLN1,
ULK3, UBL3, SV2A, SV2B, HSD17B12, KCNMA1, ARNT2, FLNA, PRKCSH, SAP30BP, PSMD1, PSMD3, PSMD2, COPS7B, COPS7A, DKK3, RABGGTA, C2orf15, YEATS2, TUBB, HDAC2, HDAC6, PI4KAP2, CEBPB, MAP3K11,
CTNNA1, CTNNA2, CTNNA3, EPB41L4A, ATP2C1, EXTL3, ATIC, HDAC11, LRTM2, PIK3IP1, ACSF2, MAN2A2, RBFOX1, RSL1D1, POLE3, SYN2, GABRB3, PTTG1IP, UBE2L6, UBE2L3, SLC13A3, PLAT, DHX9, XPC, GRINA,
NUP93, RAB40B, B2M, PSAP, GHDC, LRPAP1, MUS81, PLRG1, PNN, SYPL1, RFX5, APP, APC, ADNP, IGFBP2, IGFBP3, IGFBP7, IGFBP5, APLNR, TXNIP, CLIC4, ZNF3, SBDS, AP2A2, RRP7A,
BRD8, BRD2, BRD3, GAB1, PSD, SRRM1, SRRM2, TM2D2, TM2D3, OGFRL1, ARHGAP21, DYNC1LI2, PKD1, PRKACB, GNA12, GNA13, MFGE8, OGDH, TMEM132A, PEG10, H3-3B, H3-3A, CUX1, CSNK1A1, RAP1B,
LDLR, UBFD1, BIN1, TFG, KIAA1549, LRRC41, LRRC49, FNDC4, ATP6V0A1, ATP5F1A, MATN2, LMNA, BDH2, GGPS1, MARCKS, KRT5, TMCC2, RUNX1T1, SPTBN1, REC8, CHMP2B, PHC2, H2AZ2, MACROH2A1, H2AZ1,
NMD3, BAIAP3, BAIAP2, POLDIP3, NUP85, YTHDF2, GLB1, DUSP26, EDIL3, ZGPAT, UBE2D3, APOD, APOE, PREPL, MBOAT2, MBOAT7, ALAS1, KIAA0513, APBA2, PTPRZ1, LGALS3BP, MRPL49, DHPS, NDFIP2, LETMD1,
TRMT2A, ACADVL, CHN2, CHN1, CAV1, MRPS27, PMP2, JMJD4, ZHX1, HS3ST1, TTYH1, TTYH2, NFS1, FBXL3, FBXL5, GBA2, P2RX7, NIPSNAP2, ERMN, ATP5PO, ATP5F1B, NHERF1, CPE, KRT17, KRT14,
NBPF1, TM9SF4, TM9SF3, TM9SF2, SPATS2L, ACAA1, GRIA3, ARIH2, PLA2G4C, NDUFA13, ALDH1L1, GNG7, GNG4, GNG2, GNG3, FUS, SMARCE1, SMYD5, CLK1, TMEM150A, OMG, ELN, IGHV1-69, HSF1, KPNA6,
KPNA3, KPNA2, KPNA1, B4GALT3, B4GALT4, ZMYND11, HSPB1, HSPB8, PBXIP1, NAV3, PEDS1, TAF7, TAF6, ALAD, HDLBP, ARFGEF3, KARS1, ATP5IF1, PRNP, TMEM59, LRATD1, ZNF672, SNN, ACLY, MGST3,
LSS, VAPB, VAPA, ACTR10, DMTN, EIF4E2, ACTR1A, WDR77, PRPF8, PRPF6, PIP4K2B, C5orf15, TMSB10, QSOX1, RUFY3, TRIM28, TRIM23, GNPAT, BAG6, ATXN10, TMPO, NAP1L1, NAP1L2, NAP1L3, NAP1L4,
NAP1L5, CANX, MAPK10, USO1, PICK1, PTPA, RAPGEF4, UBE4A, PTGDS, TBC1D23, TBCK, AK2, TBCD, TBCB, MMD, EXOSC3, PAOX, SKP1, NOC2L, SPECC1, SUN2, SUN1, OMA1, USP22, NSG2,
ARHGEF9, MAEA, CACFD1, UFM1, FAM53C, AHCY, TIMP3, TIMP2, SEMA7A, DDX5, DDX1, SCN3B, HLA-C, HLA-E, IPO7, IPO5, NRBP1, SCPEP1, PAQR8, PAQR3, PAQR6, FADS1, FADS2, CMPK1, PLOD1,
RAD21, ALDH6A1, JPH4, TYK2, PRKRA, TSN, MST1, DLG2, DLG5, SHTN1, AP1S2, PELO, ARMCX3, CGGBP1, FUT8, SF1, DDX39B, DDX39A, PAFAH1B1, CERCAM, NAE1, NOP56, ETS2, CHRM1, MGAT1,
CBFA2T2, IRF2BP2, USP32, USP33, USP34, SHMT2, UBAP2L, SUPT7L, JUN, WARS1, LTAP1, CTNND2, CTNND1, ZNF532, ATL1, NPAS2, MAN2B1, FSTL1, TIMM10B, UBB, RNF220, NBR1, SEZ6L2, CASC3, FGF13,
FGF12, KCNJ10, TMX2, DAZAP2, MLC1, CDC42SE2, PUM1, MRFAP1L1, AKTIP, NUP88, AQP1, ERAL1, URGCP, OGA, PKM, ITPK1, CEP170, MMUT, MXD4, ATP6V0B, ATP6V0C, LAMP2, LAMP1, NAT10, ALDH2,
RPRD1A, ASAH1, CIAO1, NONO, PARP1, EPN2, EIF3C, EIF3D, EIF3G, BCAS2, BCAS3, BCAS1, CD81, SLC8A2, BNIP3L, ZBED5, GALNT14, LIMK2, LIMK1, BRI3, PRXL2B, PTBP2, PTBP1, PIK3R1, NCAM1,
TICAM2, REEP1, REEP2, REEP5, ARL6IP5, ARL6IP1, MAPK8IP1, SEC31A, LONP1, SQLE, SPTLC1, ABCD3, ABCD4, NUP133, NDUFAF4, OR2H1, PRKAR1A, PRKAR1B, SAR1A, SAR1B, NIPSNAP1, SYTL2, VOPP1, PLEKHH1, MYCN,
TKT, DNAJB2, NDFIP1, CIB1, CELSR2, LY6G5B, MFN2, TJAP1, CFAP298, UQCRH, UQCRB, ATP6V0D1, THEM6, PTPN1, PTPN5, BTF3, ARRB2, ARRB1, GPNMB, PSMA2, AKAP8L, PSMA1, PSMA7, PSMA4, PSMA5,
AGPAT4, AGPAT1, FOXO3, EIF3CL, UBR7, UBR4, CCNC, CCNI, NCKAP1, CDC25B, LRIG1, PIAS3, GSTP1, SDHA, SDHD, SMG1, SMG8, GRWD1, CAPZB, GABRG2, AHSA1, TOMM6, SKIC3, NELL1, HMGB1,
TGM2, EIF3H, EIF3I, EIF3J, EIF3K, EIF3L, EIF3M, EIF3A, EIF3B, EIF3E, EIF3F, MKKS, NOL11, DNAJB1, DNAJB6, RNF141, GRSF1, XPR1, SAE1, ATP6V1C1, NSG1, INPP5F, INPP5K, CNST, RBM8A,
TMSB15A, CBR1, ANXA1, ANXA2, ANXA5, ANXA7, ANXA6, M6PR, PYGB, PMS2, NXF1, PGM1, RPL35A, PPP1R12B, BCAP31, VPS35, KCTD2, PXN, NEDD4L, NTNG1, THY1, TARDBP, GPRC5C, TSC1, PFN1,
HYOU1, DDX56, GATM, GATC, EGLN2, GPR17, ETF1, GNB5, GNB1, GNB2, RPE, CALD1, CSTF1, SYMPK, UCHL1, ZNF408, LANCL1, NPEPPS, RAB7A, EFEMP1, DEPP1, APLP1, HNRNPH1, HNRNPH3, HNRNPUL1,
PAIP2, DCAF12, DCAF11, PAPSS1, GET1, TCF12, UROD, RPRD2, KLHL25, KLHL21, KLHL22, POLM, POLL, CDC23, EI24, EPS15, NUDT21, SPIN1, LPL, GDAP1L1, DDAH1, JAM3, GALNT2, PSEN1, KIF1A,
KIF1B, CACNG3, SELENBP1, NSFL1C, LAS1L, SLC25A22, SLC25A23, SLC25A29, COPB1, COPB2, SNX17, SNX12, SNX10, CTDSP2, SMTN, TMEM87A, MAP4K4, GPD1, MICU1, NEFM, NEFL, NEFH, NRGN, PSAT1, PXK,
MMADHC, ASMTL, EEF1B2, HAX1, PLS3, CLASP2, CLASP1, PGM2L1, NELFA, IQSEC1, GPRASP2, XPO1, XPO6, GIT1, GIT2, SPARC, DBNDD2, BMERB1, NFX1, MSL1, SLIT1, NOLC1, CIRBP, TBL2, MED1,
TCF4, PPP5C, AMPD2, RUSF1, PRDX6, PRDX3, PRDX2, PRDX1, AP3S2, ZNF321P, R3HDM1, ACADM, ACAD8, ACAD9, DEF8, GALC, ALDH1A1, FXYD6, TSC2, GPRC5B, RCN2, RCN1, RHOC, RHOB, RHOA,
OGFOD1, ZNF488, NCS1, HIGD1A, TRAF2, ESD, METTL13, TMEM184B, NRSN1, NRSN2, GRM4, GRM5, GRM3, NR2F2, CEP41, EIF2S3, EIF2S2, MICB, ECHS1, ENG, SET, SUGP2, SUGP1, FEM1A, PFKFB3,
TMED10, DEAF1, MAP3K7, SETD5, PSRC1, TP53, BTBD10, WAC, RBFOX2, FARSB, FARSA, TLN2, TMEM167B, TMEM167A, PITRM1, RNASE1, TOMM20, TOP2B, ECPAS, CAMK1G, SDC2, SDC3, SGCB, SNRNP70, CNTN2,
RPL37, NUMA1, RPL31, DGKZ, IDH3B, TXNDC12, CASTOR3P, FOCAD, CNDP1, CNDP2, ENC1, RHEB, FLOT1, EMC1, BSDC1, PLA2G15, ANKH, EXOC1, EXOC7, EXOC4, EXOC5, COTL1, CENPT, NET1, DHX38,
TRIB2, DHX30, HACD3, EZH1, NR4A2, NR4A1, BOLA2, NDUFB9, NDUFB8, NDUFB5, ANKRD46, PHB1, FNBP1L, KANSL3, CDK5R1, RBM39, SH3GL2, CYBRD1, SPAG9, P4HB, C6orf89, GAD1, P4HTM, BIVM, C12orf43,
GABARAP, NPDC1, ABCA2, CIZ1, SPON1, RPH3A, BTF3L4, FTSJ1, DERL1, MIR3124, ILRUN, RNF34, TPPP, INTS3, TPP1, MYL6, MPP2, MPP1, MYLK, YME1L1, GORASP2, GORASP1, SUMF2, SURF4, CORO2B,
VPS50, PLAAT3, PLXNA1, ASNS, PEG3, MAP2K4, SCAP, ATP5MC3, PSMF1, CSNK2A1, UTP4, KDM5B, IFT122, GYS1, ETV1, ETV5, CACYBP, CAND1, PRPS1, SYNGR1, LUZP6, ASS1, ATP2A2, GAP43, FBXL18,
GRN, RETREG3, RETREG2, RNF114, ZC3H15, ATP1A3, ATP1A2, ATP1A1, SPHK2, ATG4B, HMG20A, NRXN1, DPYSL5, DPYSL2, DPYSL3, MLF2, API5, KIAA1191, RAC1, VCL, VCP, PBX1, TUBG2, CLCN3, CLCN7,
CLCN4, DNAJA3, DNAJA1, NPTX1, DGLUCY, ANAPC13, BCR, LGALS8, LGALS1, MYO10, MID1IP1, TAX1BP1, ZFAND6, ZFAND5, SLC39A12, SLC39A10, MTURN, RASSF2, CHD3, CHD5, CHD4, CAP1, CAP2, TTC3, MPI,
CYRIA, CYRIB, ZFP36L1, ADH5, CORO7, REPIN1, DBN1, LMBRD1, DBNL, HSP90B1, PPP1R7, BRF1, PPP1R2, ACAT2, ZFYVE27, CMTR1, CDK18, SLC37A4, CDK16, CDK17, CDK14, B3GNT1, DAAM2, HLA-DRB1, FN1,
TBC1D5, AAMP, U2SURP, PTK2, ATG16L1, DDX23, DDX27, STOML2, STOML1, GNAS, PTCD3, GNAZ, GNAL, AGFG2, GET3, NMNAT2, GPAA1, ROGDI, H2BC21, SLC44A1, SLC44A2, COQ9, C1S, HBB, GPR107,
RNF6, RNF4, ACTR3, ACTR2, GDE1, NAPG, NAPB, NAPA, LARP1, GPATCH3, CDKN1B, TMEM123, SLC35B2, SLC35B4, PELP1, EIF1, LONRF2, TMEM35A, GNG10, ZNF692, COPZ1, RUVBL1, RUVBL2, NUDCD3, STX7,
RPS3A, LGI1, DRG2, KIF2A, ENSA, KIF22, JKAMP, TFRC, YY1, INSIG1, CCDC39, NECAP1, COPG1, PLK2
